basal cortex
Xenopus tropicalis, Gene Ontology annotations

The region that lies just beneath the plasma membrane on the basal edge of a cell.

Identifier: GO:0045180
Parent terms: is a cell cortex region; part of basal part of cell
Aspect: cellular component
Evidence codes: IBA biological aspect of ancestor

Genes annotated directly (2):
- clasp1 (cytoplasmic linker associated protein 1): is active in, IBA
- phldb1 (pleckstrin homology-like domain, family B, member 1): is active in, IBA
